# BREAST

Organism: Homo sapiens
Source: Enrichr library TISSUES Experimental 2025
Set type: genes or proteins expressed in a tissue or cell type
Resource: https://tissues.jensenlab.org/Search

Genes (1905):
TRAF3IP2, DBI, PSMD2, GALNT15, NUDC, BLOC1S6, ADAMTS10, ZNF384, AAGAB, TOMM40L, CDKN1C, GOSR1, EIF3F, WDR48, TLN1, GPR3, CLCN6, MOK, WNT2, TNIP3, TLE1, SUPT6H, CATSPERB, SLC40A1, FABP4,
PCGF3, RAB9A, CORO1C, ALKBH4, URB2, TOPBP1, RMDN3, PCDHB5, AXDND1, EXOC3L1, UBR3, ZNF671, RELA, RBM8A, RPSA, PRPF19, NUDT7, CHD9, MAP10, STX8, RBM22, NMT2, FRA10AC1, SPIC, DYNLT2,
INSRR, FUBP3, ERCC1, MCFD2, WNT7B, HMG20A, PDGFA, NEUROG2, TNFRSF10B, AP2A1, TSLIG3B, SCAMP2, GATA4, PPA2, DNAJB14, AKAP1, ATP5PF, ILF2, ZBTB10, LDHAL6A, SYNJ2, PPARD, FBH1, PIWIL4, CSTF2,
U2AF1L4, SEMA6A, RNPEP, RAB7A, PSMA6, ZNF426, TIMM9, JCHAIN, ISCA2, CRABP1, BICRAL, NDUFA8, IL10, PRAG1, LRRC61, KHDRBS1, IRX6, SNX33, STX6, ZNF18, ZC3H15, SLC49A3, DEXI, VAPA, PDGFRA,
LTO1, HSD17B10, MSRB3, RNF122, DAPK3, GLTP, DSTYK, ARHGAP26, FAM111A, TMEM184C, RCC1, FRMPD1, NDUFS5, DUS1L, SGPP1, HDHD5, YIF1A, GPRASP1, MAP7, CYB5B, SRRM2, SLC6A14, CWC25, ARHGAP10, MARCHF2,
CKS2, CMAS, KCTD20, AKAP8, KCNE5, H3C13, ABHD3, EID2, VPS37C, CCDC141, ZNF646, GTF2I, SSC5D, PCOLCE, SERINC5, ADCK2, TOPORS, PAFAH1B3, NIT2, SH2D3A, PRMT8, ZNF185, MIB2, FJX1, CTPS1,
PXT1, UCN3, CALHM6, PDPN, CEBPB, WDR73, CES5A, TMEM233, CDH11, SPINT1, SENP8, CENPX, EYA2, NSFL1C, KLK10, ZBTB39, TMEM143, SMOC1, CLINT1, ING3, SMARCA2, PYROXD2, VAMP7, SLC12A2, MMRN2,
SH3BGRL3, SLFN5, SLC22A23, HTRA3, SSH2, SCAP, TENT4A, SFMBT1, OTP, RARRES1, MPP7, TMEM258, ZGPAT, P2RY2, MTMR2, ZNF501, RUNDC3A, CAPRIN1, ANXA9, HEATR9, PTPRJ, RAD21, AMIGO1, PPP1R35, SNAI2,
PCSK4, ARHGEF16, SMARCC2, ABCA7, HESX1, ZNF540, TMTC4, RTN2, ZNF609, RTP3, MERTK, C1QL2, CCDC9B, ITGA2, TPST1, PURG, ASCC3, PRPF31, FGFBP2, ZDHHC16, XK, AGTRAP, FAXC, ATAD2B, EPGN,
ADAMTSL3, SFSWAP, COLEC10, AGBL2, SUN2, CDK16, SCAND1, MIS18BP1, FAM149A, DR1, PKNOX2, SEM1, IDH3B, LAYN, ENC1, RPS29, MRAP, RSL1D1, URB1, ECM2, ENTPD5, SART3, CCDC186, FZD2, BSDC1,
CABP5, SRFBP1, PIH1D2, GPR31, CCDC124, MTREX, PPWD1, TCP11X2, TENT5D, CT83, EFNB1, UQCRC1, TMEM205, IFT20, LAGE3, ADGRG3, PCMTD2, MN1, LRRC73, ZNF569, ODR4, SMARCAD1, PSPC1, RBM41, HES3,
NOL4L, LRRC8C, CD2AP, STEAP3, SMTNL1, COG5, HNRNPC, CRACR2A, MXRA8, HSPA9, KLHL6, ANKS3, HDAC9, TMEM126A, TRPC1, ACTL6A, PLD2, TMEM67, ELK4, UBTF, LARP1B, CHMP7, NLRP13, SCAF8, CCDC59,
SKIL, SCN2B, RAB5A, PHF3, RHOBTB1, NUP50, HHIP, FRAS1, SUPT7L, RASSF6, NOL11, GDF10, JAG1, LAMP5, ZBTB44, ZBTB26, VPS37B, KHDC3L, CAPN6, PABPC1, TRIM7, CHRD, GTF2H3, PDZRN4, CCT7,
TUBG2, ABCA9, PELP1, LZTS3, TMEM181, ABCA10, ARCN1, GOLT1B, LAP3, DRG2, CNNM3, GABRB1, CCDC184, DNHD1, HSF1, PAK1IP1, AKT2, SNAI1, ZRANB3, MMP12, TSPAN6, SPOPL, PLIN1, SF3B6, ASAP2,
FARP2, CCDC25, NQO1, MRPS26, ALKBH5, SCGB2A2, TMC7, UQCC3, NUMA1, MIDEAS, STX17, SLC39A9, APMAP, RSBN1L, UQCRFS1, DPP7, CCDC88C, ACO2, NOTO, SCAMP4, CLDN8, ASTL, NIM1K, YJU2B, SSBP2,
USP30, PKIB, GOLGA3, ZNF669, ADNP, KLHL5, RECK, DNAAF2, PDZD9, ZCCHC8, GLMP, HTATSF1, HOXC5, OR4C3, AUP1, RPS25, SF3B3, PCBP1, TJP3, ISG20L2, RPS6KA1, CIB3, LOXHD1, SEC13, EFCAB14,
TRAPPC2, ZFAND2A, GCDH, ERMP1, EDA, ZNF76, MDH2, LIMA1, DDIT4, ZNF75D, TMEM176B, TMPRSS11B, CUL1, RPL3, SYNM, ARGFX, UBE2W, GGT7, GPR173, SNX32, SETDB2, TACR1, MCM3AP, SPMIP7, PCCB,
RBBP7, RIMS1, EIF3CL, DDIAS, LSM12, GSTA4, RBM26, VCF2, UBE2U, TATDN2, CCR7, SLC35H1, RITA1, NELL2, HARS1, YAF2, SPICE1, SKIC8, TUFM, BCLAF1, AKAP7, TIGD7, ZNF320, SAFB2, CDC37,
LIPE, CWC22, TVP23A, ALCAM, DCAF5, IMMP2L, GFOD1, PLXNA2, DCHS2, PIK3R3, RIC1, DRC9, FAM180A, SH2B3, AMZ1, SRPX2, MRPL21, SLC14A2, ARHGAP15, ASDURF, CIAO1, NDUFAF4, RANGAP1, H1-0, STAC,
CEP152, GYS1, SRRT, XRCC6, TNRC6A, SPRY3, DNAJC2, HDAC4, TBL1XR1, CALML5, VEZT, ZNF544, CACNA1C, FGL1, ENAH, TCP11L1, ERMAP, KPNA7, AGO2, MAPKAPK2, ACSS3, HDAC2, CNBP, NAE1, ITGB7,
SRP54, SEC31A, ABHD1, PAFAH1B1, GALT, ARHGEF3, STK17A, FSTL4, CEP78, ZC3H18, SRPK3, ADGRL1, PLA2G5, HNRNPF, ZNF792, ALDH1L1, TDRD12, EME1, SLC30A9, TMEM26, ADO, TSC22D4, H1-8, ATAD3B, HECW2,
NUDCD1, NMRAL1, YTHDC1, HS3ST5, CDKN2D, RTRAF, ABCG8, RHPN2, COG7, CCDC127, BLM, CYP7B1, KIF23, CDHR4, MAPDA, EIF4H, KLHL33, LMNB1, ZNF474, ARMC10, CCDC102A, STK16, SYMPK, CLYBL, COL19A1,
MACROD1, ARGLU1, FCHSD1, MRS2, ZNF92, CTSK, ENO1, RBM5, MYO15A, PHACTR3, TMC5, CSDC2, SF3A3, CDT1, SPX, NARS2, CHCHD3, RGS6, NFE2L3, MDM2, RPS10, BET1L, NKPD1, GPER1, TBX2,
ZSCAN22, MBD5, CFDP1, HLA-DRB5, AMDHD1, HIBADH, VPS26C, CNOT12, YBX1, WASHC4, PVRIG, CCT3, TLR9, CNTD1, COL7A1, REPIN1, PFKP, SUCLG1, ITM2A, ZSCAN16, PPEF1, COPS7B, LY6G5B, CCDC8, NDUFA5,
IL1A, TSHZ1, FMO1, DDB2, H3C7, DDX53, GLYCTK, ITGA1, HNRNPA2B1, ZNF37A, ISOC2, SELENOF, AACS, SVIP, TTLL1, AIF1L, GTF3C2, RNF14, TNKS, LRRC26, DHRS1, MARCHF10, GART, CDC14A, KASH5,
NCOA1, MYD88, ZNF649, PIGQ, SYT6, TPRN, HSPB7, DNAH10, RIMS2, FUS, DHFR2, CNPY3, CNTF, BRD1, UBQLN2, BYSL, DOCK1, TPH2, CREBBP, MYOM3, ARFGAP2, UQCRB, UTP25, GBA1, SCD,
AGPAT2, OSBPL1A, ALDH3B2, ZMYM5, NEDD1, UBTD2, LRRC47, ADAMTSL5, PITPNC1, PRTG, DCPS, DGLUCY, TRIM35, FAM53C, CDC16, ZNF300, CDK9, KANK1, SF3B2, LHX1, FXYD4, DUSP14, RPL14, TIMM10, ZSCAN20,
KGD4, TSR3, FBLN7, MAP2K6, CS, PDSS1, VEGFD, MGMT, AGRP, RBM34, CSRNP3, RASGRF2, SERPINE1, ZNF490, LEMD2, IRF2BP2, CRTC3, SPOCK2, TRPM7, TAGLN, GLYR1, TMEM59, RPA3, HSP90B1, EIF3G,
SARNP, NAA15, MICOS10, LANCL2, DDB1, PEX19, CLUH, LMOD1, RERGL, PFAS, GALNT8, SFRP2, TTLL6, CFHR5, POLR3K, FAABTP, ECE1, RPAP1, NLRC4, LMNA, ANKRD34B, FAM161A, CHERP, APOL5, IKBKG,
BORCS7, TOMM22, HOXB9, MEIOB, INTS1, MCTP2, SLC36A4, TAF5, GLI2, EEF2, SERBP1, PRLHR, DEPDC7, CCP110, ATF6, EXOC1, MAGEH1, SAMM50, TRO, CFAP299, HNRNPA3, SYT17, ZNF438, CARD8, ZC3HAV1,
FAU, ZNF280A, YWHAZ, EDN3, TNFSF15, DPH7, MBD6, SP8, DDAH1, SLC18A2, DDX60, RAB12, TRIM73, NAV2, SAP30BP, RAPSN, EXOSC4, PTPRR, CHRNA5, FAM13A, TAS1R1, RALY, ATIC, GCH1, AAMP,
RNPEPL1, ATAD3A, MAPT, PKP4, PITPNM3, CALHM3, SFR1, GPATCH8, TBL1X, VASP, SUFU, MRPS22, ZKSCAN1, ZNF614, SNRNP25, ZFP28, PPP1R8, AZGP1, RPAP3, C1QBP, STOML1, AKAP13, MORN1, SPG21, RPL5,
NOBOX, ANKS1B, POLRMT, RHOF, RASGEF1A, LRRC75B, IFI44L, DCN, ZNF623, IFT80, PGGT1B, CBLL1, LRPAP1, SCRN3, CYREN, EXOC5, CARD10, KIAA1549, SRSF4, APLP2, AK2, RAMAC, PGPEP1, ARFIP2, GJC3,
NUMB, TMPRSS3, KRABD2, PRKAR2B, SRSF6, ZNF608, OR6B1, ST6GALNAC6, NDUFB6, ALDH6A1, CACNA1E, ACAP1, ABCA12, H1-1, DCAF11, CAV2, PHLDB3, MED28, TFAP2C, TRIP11, GALNT3, PMEL, CALU, COA7, LRRC57,
SHISA7, IFT88, CCNT2, SERTAD2, ABCA5, STK35, TCOF1, PRRG3, CWH43, RNF19A, CAVIN1, FZD6, PADI2, CANT1, OR2D3, KDM3B, WASHC3, CCDC39, CNN1, IL3RA, MAPK6, NDUFS6, AARS2, PAICS, A4GALT,
CYP2S1, SPTLC3, PRKX, CCDC47, PRKD3, FMNL2, STARD3NL, LAMTOR5, ZNF22, FAM186A, SUMO1, UBE2N, ATP6V1H, SRRM1, MCRIP2, ADGRL4, ZMYND10, TAF12, BCKDHA, EIF2AK3, TTI1, SPOCK1, COQ8A, RASSF9, TARS1,
OR6N2, EIF4A2, RPL36, THSD7B, ERP29, DYM, NAXE, RASSF4, DHX36, RGS4, SFRP1, DHCR7, CPNE8, KIAA1671, KDM7A, EXOSC3, KCNJ10, SCTR, MCRS1, UBE2M, NDUFA13, UFD1, NRP2, NAA35, RIC3,
ANKRD44, CHD1L, GBGT1, ZNF766, SGSH, PTPN2, RNF148, ZNF268, PLA2G4C, FKBP7, ZNF207, MED15, RPL23, ULK3, ARFGEF2, MOSPD3, ZNF3, MAGEA11, PIH1D1, BRF2, PPP4R1, CLPSL2, MTFR1L, GJB2, VAPB,
ANAPC16, COL9A3, RAP2A, FAM53B, MEF2D, CARS1, OAZ3, COLGALT2, NHERF2, INSC, PACS1, RNF214, SETD4, CNTROB, TARDBP, KPNB1, ETFB, HMX2, RBMS2, MRPS11, DPH6, UBTD1, ZSWIM6, UBXN7, ZNF707,
ANXA3, MYO5B, ZNF507, SP3, SEH1L, EPS15, FGFR1OP2, RRN3, NFYC, PQBP1, LEKR1, SLC20A2, ZNF169, LYSMD4, SLC6A5, SET, MIER3, WFDC1, ARHGAP25, MGAT5B, ZNF672, CD36, EEF1D, KCNJ15, RGS19,
SURF6, WDR12, CCKBR, ANHX, GUCA1C, ECHS1, GEMIN5, FLT3, CARTPT, FAM193B, PNKP, SPIDR, KIF14, GPR27, GFM1, UTP11, IGFL2, ANO6, FUBP1, TTPAL, FOXP4, MASTL, MTMR12, SEPTIN10, NF1,
DEK, ARHGAP33, CYSLTR2, TFB1M, RAP1GAP2, TBC1D13, FXR2, BCAT2, PCDHA4, GIPC3, NOD2, HAUS5, CNTN4, MRPL14, APEX1, LAMTOR4, GPR63, FZR1, CDK12, BRD7, CANX, AKAP17A, ANKRD27, PHTF2, KLF3,
DNAI4, SLC68A1, IRAK1, GNPTG, NANS, PRKACG, KRT83, HNRNPL, LIN7C, GHDC, CAND2, TRMT2A, MAML3, PKIA, MAP3K7CL, PPM1F, PECR, TNPO1, CFAP157, TXN2, PRMT1, SBNO1, SNAP47, PATL1, C1GALT1,
ZFYVE27, DCAF13, LGALS12, ACACB, SLC4A9, KCNN3, REL, GZMM, INPP5A, SLC46A3, SEC24D, ZNF626, EFTUD2, NMNAT2, TOMM20, PRP4K, ARMC1, ZFYVE21, QRICH1, PHC3, PSMB3, GPLD1, VIPR2, MMUT, UQCC5,
DLX2, KLHL31, MAGED2, DBNDD1, PCDH8, ZNF804A, GRAMD1C, CALML3, RBL1, PSMB7, HTR1D, ZIK1, GTF3A, SLC25A38, PRMT6, ZFR, GCC1, ZNF480, NHLH1, DYNC2I2, USP44, KIAA0586, UBA2, DMAC2L, STRN3,
MRPL44, AHSA1, UFC1, C2CD5, RBM17, EIF2S1, ZNF362, EFHD1, HEXIM1, PRDM11, CCDC172, NDUFB4, PPEF2, PCDHB11, GANC, KRT37, SNRPD3, LRPPRC, MATCAP1, ZNF777, RNFT1, ABHD18, PARVA, RPS23, S100A1,
UNG, STAMBPL1, BEGAIN, POLD1, PDZRN3, RETREG3, SRSF1, ATP5F1A, UGDH, EXTL2, RSRC2, CCNDBP1, LYZL4, PPM1G, CEP72, LARGE1, PRDX1, SUPT20H, MAP4, TMEM132C, NCKAP5L, OR5T3, KRTAP23-1, TRIM25, FMN2,
SLC6A8, NDFIP1, TKT, RPL10L, PHF2, GABPB1, CIAO3, GRPEL1, CSRNP2, MRPL45, ZCCHC14, HNRNPAB, EFNA1, SLC7A6, ACOD1, EID2B, RAB3IP, OTUD6A, GOLM2, SEPHS1, TRIM49C, SMAD2, CPA5, PDZD8, PALB2,
CCDC122, ZYX, PUSL1, PHOSPHO2, LPCAT1, LIFR, ESR2, BCL2L11, PIK3C2A, CHTOP, ZNF618, NXF1, TESC, AADACL4, PPRC1, ANKRD6, LAPTM4B, SEMA3E, ABCB8, SHPRH, RPS21, APH1A, CCDC174, ROBO1, TESK2,
PSTPIP2, BDKRB1, FKBP14, ARHGAP35, MRPL16, INO80D, RPL26, KIN, PFN1, HSPB6, MAP3K7, SMAD9, FAAP24, COL13A1, IFT38, COL22A1, ATP5PD, HSFX2, OAT, HAUS8, NUDT6, FSIP2, NR5A2, MT1A, SLC22A3,
CIP2A, FAM174B, ZNF346, DNAAF1, SLC22A13, KARS1, GALNT11, PSMA3, EIF4A3, UBE3B, FFAR4, ITGA7, PPAN-P2RY11, TUBG1, COQ9, PIK3CA, STK26, CMTM2, MSI2, PRDM8, PROSER2, ZNF593, OCEL1, ASCC2, NODAL,
TRA2B, STAMBP, FAM131B, FBXO38, FANCE, BICRA, ZNF80, COMT, PHF21A, KHSRP, TRIM68, GPALPP1, KRT40, TMUB2, GPD2, IPO4, ZNF638, ANP32A, LIMS1, ABRA, LMNTD1, RAD51B, APBA2, TPD52, RAVER2,
ELAVL1, ADGRF4, SLC12A7, GALNT1, WDR91, RAD9A, H2AC12, KIF25, GLT6D1, VPS29, MEPCE, CBR4, COL6A2, EFCAB3, TM9SF3, TRPS1, COX6C, TRIM56, MCC, SMARCA4, SLC39A14, ANKRD39, CUL3, GLIPR1L2, IFT22,
CCDC85B, CLEC16A, KIAA2012, SESN2, PIAS1, SGSM3, SYNPO2, ANAPC5, CPNE1, ERCC3, PRICKLE3, DCTN3, WDR81, BACE2, KCNJ2, H1-4, PEX13, TMEM150B, MCU, LRRFIP1, EEF1AKMT3, INO80E, PCCA, NONO, MESD,
GNA12, EIF3K, H1-2, TCF25, PBXIP1, CCR9, ZNF81, RXRG, S100A9, ABCD2, MAPK4, TMEM120B, UQCRQ, TIMM44, ZNF2, GPR135, GAL3ST4, WBP4, DCTN1, PDK4, CNBD2, RRP15, RFX5, KIF2C, PTPN9,
MMS19, CCNG1, GVQW3, ASPH, SCARF1, GPAM, KSR1, XRCC4, HDGFL2, GPATCH2, TTC9C, HADH, LILRA5, DUSP10, POLR3A, MECR, ZNF275, B9D1, TFDP2, RSF1, ESRP2, GPR82, LDLRAD2, RTF1, KRT19,
ANKAR, FERMT2, WBP1L, N4BP1, PPIB, SFT2D1, PPP3R2, TRAP1, DGCR8, CETN3, ANKRD33B, TTC12, MTIF3, RSPO1, TBCC, ADIG, ZNF146, SMN2, TFPT, TMEM74, COG1, TPD52L2, PRPF4, PEX5, CES2,
ALDH1B1, PNPO, TIGD6, FXYD5, ECHDC3, CKAP5, PLCB2, ACOT6, RPS15, DNAJC13, SNRNP40, POLR3E, PIF1, TTC19, PTMS, PHB1, IGSF22, CLPS, MGP, WT1, BUD13, ADI1, TRIM23, FOXO3, TIPARP,
CELSR2, LGALS3, KLHDC4, OCRL, AP4S1, GTF2A1, EWSR1, ABCC10, PMEPA1, HSCB, EVI5, SIGLECL1, GPR139, SRPK1, SUCLG2, TMEM200A, HTRA1, ECI1, VBP1, SLF2, ARSD, MORC3, IGSF10, COPRS, GOLGB1,
PGGHG, FIG4, NARS1, PUM3, CYP2R1, ZSCAN29, ERLIN2, ASAP1, G3BP2, SF3A2, CFHR1, ZCWPW2, RAET1E, DPPA2, POLG2, AFAP1L2, SMYD3, FOXRED1, MTRES1, TMEM182, HEY2, CHI3L2, KCNJ6, MRPL41, METTL21C,
CLK3, SMTNL2, MAGT1, EVC2, THEM6, PCDH18, SLC24A4, STX11, AHCY, DEFB134, U2AF1, FLNA, ZC3H4, NREP, P2RX2, LGI1, ABCB9, KAT6B, TMSB15B, ANPEP, USP47, HNRNPM, GOLIM4, ZKSCAN5, GAS2L3,
NMT1, ASPDH, TFAM, CREBL2, AP1G1, TRIM67, MAML1, FAM50A, PCDHB12, APTX, GINS2, DYNC1H1, RBM10, PLIN4, ZNF48, H3-5, DTNB, VCL, MACO1, ATP8B4, SOCS4, KLF6, RPS14, RLN3, CRY2,
ANKRD50, RNF103, NDRG2, CUTC, MFSD2A, TIMM13, CPSF7, EIF5, ANKRD12, EXOC7, SYNPO2L, OR8S1, ZNF696, LYPLAL1, SLX9, SFXN4, EGLN1, AATF, APBA1, MTA2, C1QTNF2, H2AP, IRF2BPL, DLG1, PLIN3,
MEIS3, NOAZFP, PSMF1, BEX4, SENP2, MYEF2, FBXW8, ALYREF, KCNQ3, BBC3, ZNF839, RPS7, UQCC1, WASF2, PHF14, CYB5R3, SLC17A3, GAA, MYH11, FKBP8, NLRX1, SLCO1B1, ACHE, CCDC40, MPPE1,
CPNE7, IRF3, HAL, MIF4GD, NPY4R2, PSME3, SUMF1, ZFAND1, KIAA0753, FA2H, TGM5, ATG4B, SAXO5, CITED2, TALDO1, SENP7, LRCH3, EVI5L, CACNG1, TSACC, CCDC102B, BAG3, USP20, ANXA1, PTCH1,
KLHDC9, KBTBD8, THUMPD2, POSTN, ATM, NFYB, PPP2R5E, CCL25, CDC25A, LLGL2, ZNF518B, PLXND1, LSM6, ANKRD49, TMIGD1, DDO, LRBA, CCDC71, CA2, ETFBKMT, RAB30, ASIC2, DRD1, EVX2, DYNLT2B,
GPATCH3, ZDHHC20, ARMH3, LMTK3, GFPT2, MELK, RFLNB, GAR1, SDR39U1, SLC25A12, LARP4, SEMA3F, TTI2, KANK4, SPTY2D1, UBQLNL, RAB25, TBC1D15, CDC42EP3, AIM2, ZKSCAN2, PHKB, ETF1, DSCC1, HDGF,
GTF3C1, NGLY1, FOXH1, TDRP, ATP2C2, KBTBD2, CCDC82, LNPK, MRE11, ABCD3, ARHGEF38, PNLIPRP3, SNX21, CABP1, CPSF4L, KRT5, KYAT3, SLC35A2, PPP4R3A, ITGB1, PPOX, BPNT2, CST9, SLC25A27, GALNT10,
PTRH2, SDHAF2, TRIP13, SAC3D1, ILKAP, CABP7, BHLHA9, PSTK, TSG101, RPL35, NES, TOP2B, CAMLG, MTUS2, SPAG16, AFAP1L1, SDSL, BTN3A2, PDS5B, KTN1, ZNF70, G3BP1, PDHX, KIAA1586, PNPLA7,
USP42, RIOK2, ZSCAN30, PPP3CB, NHP2, MSMP, CCDC15, AKIRIN1, NELFB, COQ10B, MTCH1, CDYL, THEM5, ICMT, MRPS5, VCP, INTS12, COMMD3-BMI1, ATP5ME, LINS1, APCDD1, MRPL4, ARHGDIB, DGKD, CACNA2D3,
MAP3K21, MLLT6, PPP1R37, POLR3B, C1GALT1C1, PER3, CAPN1, BARHL1, H3-4, NFKBID, ZNF304, CAPNS1, DTX3L, ESF1, UNK, LRRCC1, WDR24, NDUFA3, ARL13A, PNPLA6, LARP4B, LENEP, CCDC51, SKA1, BDH1,
WIZ, FXR1, AKR7A2, RPS20, SECISBP2L, BICDL2, LTB4R2, MYBBP1A, GGN, CCDC91, ZC2HC1A, RNF43, PCDHA6, GSC2, PMPCA, ERH, LGR6, PCYT2, STK33, KRT7, EIF2S2, NPM1, SGO1, SLAIN1, FBXL13,
NIPSNAP2, TLCD4, RUVBL2, RERG, TCTA, CLOCK, SLBP, PARD6A, TIPRL, TUSC3, MYH13, TMEM244, ZMYM3, DCUN1D2, DQX1, VMO1, HNRNPK, LGR4, UCP3, CALML6, FAM209A, CLDND2, SMPDL3A, LUZP1, ESPL1,
ZSCAN2, SMCR8, TMBIM1, FAM124A, IKZF2, EN1, CCDC7, ZNF397, NPR1, TESMIN, GSTK1, TIMCC, PPP2R3A, CRISPLD1, PLD4, TET2, PLK2, KCNH7, SKP1, METTL27, AGL, FOXD3, FKBP15, TAF1A, ABCE1,
ZNF687, RPL27, TTC33, RNF19B, TLK1, FAM117A, SYT5, CYBRD1, EPAS1, DCTN2, TCTN1, ESCO1, TP53AIP1, ALLC, DCP1B, DDX23, BUB1, KRT86, SLC26A2, COMMD8, SLC35B1, ALG13, H3-3B, TMOD3, SF3A1,
RHOJ, CCDC69, COX5B, ZNF44, CD200, ZNF570, UCHL5, GRK3, INTS14, TAF15, BTBD8, PDE4B, PUS1, RPS16, COX7C, FLNC, ZNF451, PRR12, CLIP2, KBTBD4, SDC2, CEP350, CHAMP1, GALE, SFMBT2,
GRM4, MTA3, RRP1B, LCOR, MC5R
